# hsa-miR-411-5p

Organism: Homo sapiens
Source: ENCORI (starBase), predicted sites supported by Argonaute CLIP-seq

Targets (1069):
NCOA3, TFPI, COX11, TSPAN14, SP1, TMEM267, MSN, EHMT1, HNRNPA0, OLFM3, SRPK1, CSNK1G3, TPRG1L, RPS6KA3, ABI2, ITPK1, FADS1, BROX, SMOC1, UBE2R2, CDC42BPB, GJC1, PLCL2, KLF9, PYURF,
ZNF789, CREBZF, RHOB, CARD10, ZFAND4, SIAH2, KCTD12, PRPF38B, RAB3B, PIGY, SEPTIN3, ADRB1, CLIP1, AL121758.1, DIRAS1, GNG5, ATG14, MAPK8, PPP1CB, LPP, TMT1B, TRIL, RNF114, NF1, SULT4A1,
PPP1R1C, ADD2, NCKAP1, PREPL, HMGA2, USP45, FBXO45, IPO7, SLC71A2, IFNAR1, ICMT, PRRC1, RALGAPB, OARD1, SLC25A24, AKAP11, EPDR1, PTAR1, AC099850.2, ICAM1, METTL2B, NUDT5, SEMA3A, NAA30, CRTC2,
CD59, GRK2, CDC50A, STX16, AFAP1, CHML, CLCN3, SIRT1, GIMAP6, RAB30, RBM47, ZNF629, S100PBP, GPRASP1, FEM1C, ZYG11B, PPM1B, CKMT1B, KDELR1, BCAP29, SPTLC2, ZNF655, EIF2A, SKAP2, SLC7A1,
PPP1R3D, ARB2A, ACVR2B, HIF1A, PIP4K2A, ANKRD17, ARF1, SCML2, FUT1, SMAD3, KIAA0825, CDK1, PSMB2, NCEH1, SYNRG, ARHGAP18, HNRNPA1, CACUL1, EBF1, AAGAB, DVL3, FAM217B, NCOA7, CNOT6L, CDC73,
BNIP3, HMGN4, CAMK2A, NUFIP2, SLAMF1, ATXN3, FBXO42, NEFL, IGSF3, TSPAN9, SPOPL, PSMD11, SH3D19, STARD4, SRXN1, APLN, RBMX, NEDD8, EGR1, PCLAF, ATMIN, ARL6IP1, GNA12, CTDSPL2, RPS6KB1,
GTF2H3, RALYL, TNFRSF10D, NUTF2, AP1G1, RPL27A, SLC16A1, KIDINS220, SIRT7, SETD7, MRRF, CBFB, ACTG1, RAB5B, RUNX1T1, JUND, GPBP1L1, HIPK2, SWAP70, ZFP30, KLHL3, PAQR9, NFATC2IP, NBN, GINS3,
IGF2BP1, HEPACAM, ZNF711, MSANTD2, AMFR, SYF2, ACBD5, CTCF, ESYT1, MOSMO, FERMT2, ZBTB33, KDM5B, ABHD2, SF3B3, CMTM6, GOLGA8B, FCHO2, TMEM167A, EDEM1, HYOU1, ATG12, SLC39A14, AMD1, EIF2AK2,
VCAN, KIN, LSM8, CIPC, PPP3R1, CBX4, GUCY1B1, MITD1, OTUB1, ORC4, CTNND1, GATM, RALA, CARD8, EIF3J, PRP4K, PM20D2, AFF4, MPZL1, CGGBP1, AP1S3, INO80D, UBE4A, ABLIM3, AXIN2,
CNIH4, CUEDC2, VCL, TMED7, CTSB, SEL1L, GOLGB1, ADAR, POM121, CYP20A1, SMARCA2, KPNA5, CENPC, TP53INP1, LRP12, TNFRSF11B, LETMD1, NRBP1, MBNL1, EIF2S1, BSCL2, ZKSCAN1, AC093884.1, NID1, SPRED1,
THOC5, CYRIB, BTRC, CDK6, SUMF1, NUDT12, PANK3, LRRC17, TNRC6A, DOCK5, GRINA, KCNC4, TMEM65, WDFY1, MAGEF1, CDH11, JCAD, PURB, MYZAP, CXCL12, C2orf68, SFXN2, ZMAT2, TET1, NPTX1,
LLPH, PALLD, SMG6, ADGRL4, PDP2, EML1, CNTNAP1, GSE1, PEAK1, KHDC4, TTK, AHI1, ACAP2, RELL1, ERH, GATAD2B, DLX3, OTUD4, KCTD10, TMEM170A, PSAP, KCTD20, CDCA7, LNPEP, MTREX,
LRRC57, CEBPZOS, SCN3B, SLC38A1, PALS2, SLC30A9, C12orf75, MAP1B, PAFAH1B2, TBC1D20, NDUFV3, FAM222A, GABARAPL1, GRSF1, VAMP1, SMCR8, CXCL8, RPL23A, PBK, FAM234A, SLC30A6, KPNA2, PRLR, CTSK, NRXN3,
AUH, SH2B3, FAM53C, ATXN1, SLC25A27, HNRNPH3, ANLN, NAPB, DUS4L-BCAP29, MAPK1IP1L, HSP90AA1, NAB1, ZCCHC24, DHRS2, CLEC16A, IFIT2, UBE2E3, CAVIN1, TMEM38B, TFRC, TOMM70, XPNPEP3, WDFY2, SDC1, RAPGEF2,
SLC35A1, BKGD, SRSF11, PAPOLA, PTRH1, GTF2A1, ASAP1, CCDC85C, TGOLN2, NUP210, KLF13, KPNA6, ARF3, CCDC68, ADIPOR2, FAM13A, MEAK7, RNF152, WDR26, RUVBL2, DUSP11, COL4A1, ZNF264, C11orf58, TRAPPC6B,
DENND10, DLAT, ERP44, GALNT7, ADGRG1, MEAF6, XIAP, SP2, SLC25A3, FAM20B, L1CAM, TXNDC5, SYNJ2BP, EIF1AD, SUPT16H, TMOD3, NKAIN2, RYBP, WASF1, TEX261, CHP1, ZNF235, TRAM1, CCDC6, SLC38A12,
PRPF40A, ST3GAL1, NEMF, GFPT1, COPZ1, RNF4, FAR1, PXDC1, ZNF680, TEAD1, CENPF, TTYH3, ARRDC3, BCL2L11, PGAP2, NAV1, PATZ1, SLC35G1, TUBB2A, ZNF184, FOXF1, PEX11B, PRSS23, ABL2, DUSP1,
FAM174B, AP001931.2, UBE2W, VDR, ABL1, SCAF11, CPEB4, ITCH, BRPF3, FLVCR2, CCN2, ARHGEF6, GET1, PIK3R3, PABIR2, CALCRL, CAMLG, SRSF7, MAP2K1, MAGED1, JMY, DTL, SMARCD2, BCAT1, RSRC2,
MGAT4A, PTPN11, MIB1, OCRL, ATP9A, TSC22D2, PIGX, KLC1, RAB3D, MEGF8, LATS2, CDR2, FZD4, EHBP1, GIGYF2, AKIRIN1, EIF1AX, CDK17, PLEKHA1, EIF4G2, BRMS1L, CDC42SE1, TLE4, DPP8, TUBB6,
SLC6A6, SLC46A1, TARBP2, PPP2R1B, DIP2B, ZNF746, AP2B1, CEBPZ, CUTC, MRPL35, FLRT2, ARHGAP5, SLC4A7, ZC3H11A, AKAP12, ARHGEF12, EIF4E, GOLPH3, NFIA, RASAL2, MAL2, CSGALNACT2, OSBPL2, TRIM33, SRSF1,
BRI3BP, CRCP, KIF21A, GASK1B, NCOA5, CDH5, WWC1, CD34, EML4, VPS37C, RASGRP1, PTCD3, TXLNA, NR2C2, CADM2, MAML2, AL358472.7, DYRK1A, CCNT1, PHACTR4, CDC37, SRSF10, ZBED6, RBM23, PUM1,
FAS, EMP1, ZNF609, VAT1, TENT5A, RELN, NEGR1, XRN2, MEGF9, RPL28, TMEM245, ZSCAN12, SLC25A36, NOTCH2, AKAP9, HTD2, AC073508.2, LTAP1, TMX1, ADGRL2, PCYOX1, MRPS23, TRPS1, DENND5B, AC010132.3,
MRPS25, ATP1B2, NRIP1, PAGR1, SHANK3, CRKL, PPHLN1, LPGAT1, SLC60A2, PRRX1, RANBP2, TRAM2, FBXO33, LRRC58, PDS5B, HINFP, KTN1, LIFR, FSAF1, TPP1, RPL26L1, C6orf89, FBXL5, ZNF518A, NEDD4,
H2AZ2, LITAF, CD46, RSKR, SP6, AAK1, MACIR, CLASP2, MKRN1, RNF11, FBXL3, ZFP91, SORBS2, FUT8, SLMAP, ONECUT2, NCSTN, APTX, SLC30A7, SLC4A10, UBA6, RCAN1, RABEP1, DESI2, ADGRG6,
EEF2K, ZNF37A, TBC1D4, CRLF3, RNF141, DDX3X, CAMTA2, HEY2, PRKAA2, PALM2AKAP2, NT5C2, VPS13B, CELF1, CAD, PPIF, TRA2B, C5orf24, PCDH17, ZNF516, PDLIM1, TRIM22, AASDHPPT, LAMC1, TRIM35, SNTB2,
TMED10, PRKD3, PRKACA, MAP3K20, PKP2, DHX40, MINDY2, ZBTB4, TRIM13, FZD6, MTDH, FGF2, HGS, ITSN2, POMK, BICD1, TNKS, GNL3L, CTTNBP2NL, ABCE1, IRS4, PRRG4, PSAT1, APPL1, HOXB2,
PLOD1, CACNB4, LYSET, PRKDC, ELOVL4, ATP1B1, DSTYK, FOXO1, SMG8, CDCA5, NFIB, POLR1F, LRRFIP1, PCDH7, MYO10, URI1, CIAO2A, DORIP1, CD200, CAPZA2, DENND1B, GRK5, MESD, NR2F2, LYSMD3,
PROX1, ANKRD46, KLHL24, TXLNG, CD93, FNIP1, PSD3, POGK, SCML1, SEC13, ATP11A, MAP3K1, MSI2, MTHFD1L, TMEM248, TXNIP, DTD2, BTBD7, ZMYM2, SOCS3, ADGRE5, NRXN1, NARS1, UGCG, CCNYL1,
GOLGA1, CREB3L2, RDH11, MYC, VBP1, PHF14, CBX5, HNRNPUL1, WWTR1, FOXJ3, MEX3C, CAPN7, ZNRF3, THRA, SLC44A5, KDSR, SKI, CFL2, APLP2, SLC44A1, PAQR3, RFFL, ZDHHC21, CALCOCO2, PLCB1,
MAP2, TAX1BP3, PPP2CA, MDFIC, SSRP1, DDAH1, LSM5, ST14, FAM167A, GCH1, RC3H1, PATL1, STK38, ZDHHC16, MTCL2, EXD2, ASB1, CHAC1, MKNK2, CSNK1D, BLMH, ATP2B2, PLXNA1, TIGAR, CERS5,
CERS2, PTPRG, UHRF2, PSMA2, DERPC, SLC39A1, NIPBL, PFKM, MTSS2, SMARCE1, VLDLR, ANO6, RGS16, MID1, LUC7L3, HNRNPDL, SPTY2D1, HNRNPH1, RHOQ, TAB2, OLR1, RNF149, REEP5, ATP13A3, PPTC7,
GOLGA7, SIGMAR1, PEDS1, TOMM20, ABLIM1, SHANK2, VHL, TM4SF1, CDV3, API5, EDARADD, ZBTB6, SSR3, TRAF7, ALDH4A1, WBP1L, UCP2, GABPB2, SEPTIN11, AHRR, BLOC1S5-TXNDC5, STC2, EEF1A1, ZNF721, MICOS10,
DIXDC1, DHCR24, CDH2, HSP90AB1, CYBRD1, PPFIBP1, NEBL, PYROXD1, PAIP1, ZNF74, DEGS1, ZBTB38, GNG12, USP14, GOLGA8A, AMPD3, WASL, SAXO6, HOXA13, CAPRIN1, RAB2B, EED, MOB1A, EEA1, AP3M1,
MLXIP, FCHSD2, PHYHIPL, CERK, CLIP2, RAF1, ASPA, NRF1, NCAM1, SET, ZCCHC17, MZT1, SH3BP5, AGPAT3, DCUN1D3, HS2ST1, CLTB, PPFIA1, ADAM12, EI24, RCC2, SRSF9, C21orf91, CALM1, TECPR2,
IL6ST, WDR7, NECAB1, HDGF, FOXP1, SYT1, SNRPD1, AL353671.1, HNRNPUL2-BSCL2, STEAP2, OXR1, KAT7, RPS29, KLHL13, AQP3, TNFRSF1B, SPRY4, MYLIP, PRDM1, RIMOC1, LSM11, ESF1, KSR2, LRP5, TPD52,
ADAT2, NUP54, B2M, FOXQ1, CPD, PDCD6-AHRR, ARRDC4, MKLN1, PDIA5, CNOT11, HNRNPA3, SCD5, SELENOI, PACSIN2, STMN1, PAK1, WWP1, BZW1, DOK6, MAP3K7, FOXK2, TRAPPC10, NCR3LG1, HYCC2, KIAA1143,
SHARPIN, SUB1, ARL6IP6, LANCL1, GADD45B, ADCY1, FZD5, SKP2, MTMR2, ZNF621, CENPK, OSTM1, LZTFL1, YPEL5, CHTF8, USP53, ITGA5, SLC38A9, MAFK, SETD5, NIPSNAP1, HACD3, PAWR, BAG3, MAPKAPK2,
TMEM64, ARPP19, ZNF714, TCEAL9, SAP30L, DYNLT1, RUNX1, NIPSNAP3A, CALD1, PSMD10, DUSP3, TRIM37, SRSF6, AK3, TLR4, TBL2, TGM2, FDXR, UNC119B, RAB9A, RBFOX1, FHIP1A, XPO7, ISOC1, KIAA0319L,
PIKFYVE, OLA1, POFUT3, ARHGAP29, TNPO1, ZNF146, ITPRIPL2, PLXNA2, ZDHHC17, MMP2, NFAT5, DPP10, STK35, SAMD4B, RFWD3, EFHD2, SLC2A4, IL13RA1, MLF2, RIGI, FLRT3, CLN6, ZBED1, ECHDC2, PI15,
USP25, SOCS6, HMBOX1, TUBB2B, RPS6KA2, VAMP3, SLC17A5, MEDAG, SLC16A6, KLF3, SLC19A2, BMPR2, NHSL1, TMX3, CASP2, PSRC1, LMTK2, FST, UBE2V2, MMD, PURG, MSMO1, RAB5C, NKTR, MTR,
ZEB2, RGL1, RCBTB1, ATP5PB, BLOC1S6, EXOSC3, SNRNP48, SCFD1, GSK3A, WSB1, TNRC6B, TRIM8, SOX4, ITGA2, NKIRAS2, YAF2, BMP2K, RAB21, ELMOD2, SYT4, FAT4, MBD2, ETAA1, MSL1, BRWD3,
TOP2A, PHF8, ZNF473, NIBAN2, SENP2, TACC1, PFN2, CXCL10, CSNK1E, CEP55, RCAN2, HTRA3, GNA13, VSIG10, TRIM4, GABPB1, TNFRSF10B, PJA2, DHTKD1, CAMK1D, CCNE1, MECP2, MAML1, ATP5MJ, RPP14,
DCP2, TTF1, DIS3L, MTF1, STX6, MXD1, USP34, STAT3, TMBIM6, KIF5B, BUB1B, PSMA3, HCLS1, NAGA, E2F3, DDI2, ZNF430, RAPGEF6, MTHFD2
